Organism: Rattus norvegicus
Source: Reactome, Enrichment Map gene sets
Note: members projected from human orthologs

Genes (73):
Psmc5, Ubb, Anapc16, Cdc14a, Anapc7, Psma7, Rb1, Psmb1, Mad2l1, Anapc15, Psmd3, Btrc, Fbxo5, Psmd1, Anapc4, Psma2, Ccna1, Cdk2, Ube2s, Psmd2, Ubc, Rps27a, Psmd13, Psma3, Plk1,
Cdc20, Bub1b, Aurkb, Cdc23, Psmb6l1, Psmb6, Psmb3, Cdc27, Psmd7, Psmd11, Ccna2, Psmd8, Psmc4, Ube2e1, Psmc3, Pttg1, Psmd12, Cdc26, Adrm1, Skp1, Cdc16, Psmb2, Psma1, Psmd6, Ube2c,
Anapc1, Anapc5, Psmc2, Fzr1, Psmc6, Ube2d1, Ubbl1, Psma4, Psma6, Skp2, Psmb4, Anapc10, Psmb5, Cul1, Anapc2, Psmc1, Ccnb1, Psmb7, Nek2l1, Psma5, Psmd14, Cdk1, Aurka

Pathway: APC C-mediated degradation of cell cycle proteins
Identifier: R-RNO-174143.1
